Organism: Homo sapiens
Source: Enrichr library MAGMA Drugs and Diseases
Set type: genes mapped to variants associated with a trait
Resource: https://github.com/nybell/drugsets/tree/main/DATA/GENESETS

Genes (9):
- HSD17B10 (hydroxysteroid 17-beta dehydrogenase 10)
- MAPT (microtubule associated protein tau)
- EHMT2 (euchromatic histone lysine methyltransferase 2)
- ALDH1A1 (aldehyde dehydrogenase 1 family member A1)
- HPGD (15-hydroxyprostaglandin dehydrogenase)
- KDM4E (lysine demethylase 4E)
- KDM4A (lysine demethylase 4A)
- MTHFR (methylenetetrahydrofolate reductase)
- DDC (dopa decarboxylase)

Gene list: Carbidopa
